# mucus secretion

Organism: Macaca mulatta
Source: Gene Ontology annotations
Aspect: biological process
Evidence codes: IBA biological aspect of ancestor; IEA electronic annotation

The regulated release of mucus by the mucosa. Mucus is a viscous slimy secretion consisting of mucins and various inorganic salts dissolved in water, with suspended epithelial cells and leukocytes. The mucosa, or mucous membrane, is the membrane covered with epithelium that lines the tubular organs of the body. Mucins are carbohydrate-rich glycoproteins that have a lubricating and protective function.

Genes annotated directly (1):
- VAMP8 (vesicle associated membrane protein 8): involved in, IBA; IEA

Genes annotated directly: involved in, IEA (4):
- AGR2 (anterior gradient 2, protein disulphide isomerase family member)
- ANO1 (anoctamin 1)
- HTR4 (5-hydroxytryptamine receptor 4)
- TRAF3IP2 (TRAF3 interacting protein 2)

Identifier: GO:0070254
Synonyms: mucus production
Parent terms: is a body fluid secretion; is a secretion by tissue
